Organism: Homo sapiens
Source: miEAA, miRTarBase mature

microRNAs (6):
hsa-miR-34a-5p, hsa-miR-1-3p, hsa-miR-375-3p, hsa-miR-26b-5p, hsa-miR-877-3p, hsa-miR-98-5p

microRNA set: NELFCD
